impaired behavioral response to alcohol
Mus musculus (genes given as human orthologs), Harmonizome dataset MPO Gene-Phenotype Associations

decreased sensitivity to alcohol resulting in a behavioral response, such as induced hyperactivity or stereotypic behavior, or increased dosage threshold for the appearance of the behavioral response (Mammalian Phenotype Ontology, MP_0009755)

Link: http://www.informatics.jax.org/searches/Phat.cgi?id=MP:0009755
Set type: phenotype
Association: gene-phenotype associations from phenotyping studies of knockout mice
Measurement: association by various assays depending on phenotype

Genes (9):
- PRKCG (protein kinase C gamma)
- SLC29A1 (solute carrier family 29 member 1 (Augustine blood group))
- TAOK2 (TAO kinase 2)
- TRPV1 (transient receptor potential cation channel subfamily V member 1)
- CACNA1B (calcium voltage-gated channel subunit alpha1 B)
- ADORA2A (adenosine A2a receptor)
- HTR6 (5-hydroxytryptamine receptor 6)
- DRD2 (dopamine receptor D2)
- NPY1R (neuropeptide Y receptor Y1)
